Disease: Bardet-Biedl syndrome 14
Species: Caenorhabditis elegans
Database: Alliance of Genome Resources disease annotations
Description: A Bardet-Biedl syndrome that has material basis in homozygous mutation in the CEP290 gene on chromosome 12q21.
Identifier: DOID:0110136
Synonyms: BBS14
Parent terms: is a Bardet-Biedl syndrome
Evidence codes: IEA electronic annotation

Associated genes (1):
- mks-3 (Meckelin): implicated via orthology, IEA based on TMEM67 (Hsa)
